# GOMF_RNA_POLYMERASE_INHIBITOR_ACTIVITY

Organism: Mus musculus
Source: MSigDB 2026.2.Mm, GO molecular function

RNA polymerase inhibitor activity

Members (9):
Nelfa, Nelfb, Nelfcd, Nelfe, Ppp1r15a, Supt4a, Supt4b, Supt5, Uvssa

Exact source: GO:0140870
